# frontotemporal dementia and/or amyotrophic lateral sclerosis 4

Organism: Xenopus laevis
Source: Alliance of Genome Resources disease annotations
Evidence codes: IEA electronic annotation

An amyotrophic lateral sclerosis that has material basis in mutation in the TBK1 gene on chromosome 12q14.

Associated genes (2):
- tbk1.L (TANK binding kinase 1 L homeolog): implicated via orthology, IEA based on TBK1 (Hsa)
- tbk1.S (TANK binding kinase 1 S homeolog): implicated via orthology, IEA based on TBK1 (Hsa)

Identifier: DOID:0110069
Synonyms: FTDALS4
Parent terms: is a genetic disease; is a Frontotemporal Dementia and/or Amyotrophic Lateral Sclerosis
